Organism: Bos taurus
Source: Gene Ontology annotations
Aspect: biological process
Evidence codes: ISS sequence or structural similarity

Genes annotated directly (1):
- NFIB (nuclear factor I B): involved in, ISS

GO term: principal sensory nucleus of trigeminal nerve development
The process whose specific outcome is the progression of the pontine nucleus over time, from its formation to the mature structure.
Identifier: GO:0021740
Parent terms: is a trigeminal sensory nucleus development
